STAT5A
Homo sapiens, Enrichr library Transcription Factor PPIs

Set type: proteins that physically interact with the named protein or belong to its complex

Genes (96):
ABL1 AQP11 BCL2L1 BCR BMX BRCA1 BRCA2 BTK CARM1 CBL CCR5 CD247 CEBPB CISH CPAP CREBBP CRK CRKL CSNK2B CTLA4 CYP2C9 EGFR EP300 EPAS1 EPOR
ERBB4 ESR1 ESR2 FGFR2 FLT3 FN1 GHR GLUD1 GNB2 HDAC1 HELZ IL17A IL17F IL2RB IL2RG IL7R INSR IRF9 JAK1 JAK3 KIT LCK LYN MAGEA12 MAPK1
MAPK3 MRPS6 MYB NCOA1 NCOR2 NFKB1 NMI NR3C1 PAK1 PDGFRA PDGFRB PGR PIAS1 PIAS2 PIAS3 PIAS4 POM121C POU2F1 PPIB PPP2CA PRLR PRMT1 PRTFDC1 PTPN1 PTPN11
PTPN2 RBMX SHC1 SMARCA4 SOCS7 SQSTM1 SRC STAP2 STAT1 STAT3 STAT5B SYK TEK TSLP TXNDC11 TYK2 UBC UBE2D1 UGT2B4 WASH2P ZNF596
